# epidermal cell fate specification (GO:0009957)

Organism: Caenorhabditis elegans
Source: WormEnrichr library GO Biological Process GeneRIF Predicted zscore
Set type: genes predicted for the term from their co-expression with genes already linked to it

Genes (200):
afd-1, agr-1, ajm-1, alg-1, apl-1, arrd-25, arrd-4, asd-2, atf-6, atg-2, attf-4, baz-2, bed-2, bet-2, C02B10.3, C05A9.2, C05E11.3, C06B8.7, C08F1.11, C16H3.3, C17H11.6, C33D9.5, C34F6.9, C35E7.4, C52B9.8,
cam-1, cbp-1, cdh-3, cdh-9, ced-11, ceh-20, ceh-27, ceh-6, cfz-2, chd-3, chd-7, chts-1, cnt-2, coh-1, crb-1, cst-1, cutl-29, cwn-1, cwn-2, daf-19, ddr-1, ddr-2, dep-1, dex-1, dgn-1,
din-1, dip-2, dlg-1, dmd-5, dpy-21, dpy-22, dpy-27, dsh-1, dys-1, ebax-1, efn-2, egl-30, egl-46, epc-1, eri-12, eya-1, F10G8.8, F11D5.1, F14B4.1, F20C5.6, F26F12.3, F33E2.5, F33G12.6, F46H5.4, F47G4.4,
F52G3.1, F53B3.5, F57A8.1, F57G12.1, F59C12.3, faxc-1, flcn-1, fln-2, frm-2, gei-4, gldi-4, gogo-1, grdn-1, ham-2, hbl-1, hlb-1, hmr-1, hpk-1, hst-3.2, ifa-3, igcm-2, igcm-3, ina-1, jac-1, jmjd-3.1,
K01A2.3, K09F5.6, kal-1, ldb-1, let-19, let-526, lgl-1, lin-17, lin-59, lit-1, lrch-1, lron-11, M03D4.4, mab-20, madd-2, magi-1, magu-2, mec-8, mig-10, mig-15, mig-38, miz-1, myrf-2, nab-1, ncam-1,
ncx-3, nlr-1, nsy-1, nsy-4, osg-1, pat-9, pha-4, plx-2, pqn-41, pqn-80, prkl-1, pros-1, ptp-1, ptp-3, ptrn-1, pxd-1, R03H10.2, rabr-1, rga-2, rig-1, rsf-1, sax-3, scd-1, sdn-1, set-19,
set-20, sfrp-1, shn-1, sma-9, somi-1, sor-1, spc-1, sto-1, sup-12, sup-26, sup-37, syd-2, syd-9, syg-1, syg-2, T09B4.5, T26C12.3, tag-278, tbx-2, ten-1, tlp-1, toca-1, tsp-17, ttx-1, ttyh-1,
twf-2, unc-44, unc-5, unc-6, unc-62, unc-70, unc-73, unc-83, unc-84, vab-15, vab-3, W03G11.4, W04A8.4, W06H8.6, Y49A10A.2, Y64G10A.7, Y67D8C.9, Y71A12B.18, zag-1, zfp-1, zig-10, ZK287.1, ZK512.1, zoo-1, ztf-6
